iModulon: Suf System iModulon
Species: Escherichia coli K-12 MG1655
Database: iModulonDB, dataset precise1k
Regulator: NsrR and IHF and IscR and OxyR and Fur and ppGpp
Function: Iron-sulfur cluster biosynthesis and insertion
Category: Uncharacterized
Overlap with the known regulon: precision 100%, recall 100%
Method: independent component analysis of an RNA expression compendium
Expression variance explained: 0.28%

Member genes:
- sufE (b1679): sulfur acceptor for SufS cysteine desulfurase [Function unknown]
- sufS (b1680): L-cysteine desulfurase [Coenzyme transport and metabolism]
- sufD (b1681): Fe-S cluster scaffold complex subunit SufD [Post-translational modification, protein turnover,and chaperones]
- sufC (b1682): Fe-S cluster scaffold complex subunit SufC [Inorganic ion transport and metabolism]
- sufB (b1683): Fe-S cluster scaffold complex subunit SufB [Post-translational modification, protein turnover,and chaperones]
- sufA (b1684): iron-sulfur cluster insertion protein SufA [Function unknown]
